# Drug-induced Nephropathy

Organism: Homo sapiens
Source: DisGeNET, all sources
Class: Disease or Syndrome

Score below 0.1, mostly text-mined (12):
CLU ALB CASP3 CST3 FABP4 NAGLU SCN7A SLC5A2 OGA HAVCR1 NBAS MIR382

UMLS: C1404837
